KLF5 (KLF transcription factor 5)
Homo sapiens, ChEA3 tissue library, pancreas

Content: genes co-expressed with the factor in samples of this tissue

Co-expressed genes (300):
NHSL3, INAVA, ABHD17C, PLCD3, ITPK1, PRR15, KRT19, LAD1, TRIOBP, DHRS3, AKAP1, SPTBN2, ITGB4, ADM2, S100P, SACK1H, FERMT1, FOXL1, ALDH3B1, S100A16, PITPNM1, PLEK2, CDC42BPB, TTLL12, PRXL2B,
SHROOM3, SLC1A5, HS3ST1, B3GNT3, LAMA5, CARD11, C6orf132, TOR4A, EZR, CAPN5, UNC93B1, EPB41L1, EPN3, GALNT5, DTX4, LRP5, GRHL2, ERBB3, SLC2A10, CORO2A, LASP1, RP11-757F18.3, SSH3, GPR39, CAPN1,
MPZL2, CELSR1, TJP3, GJB4, AMIGO2, OVOL1, ACTL10, TST, LGALS3, PCNX3, TNRC18, PLEKHA7, PLPP2, PLXNB2, SLC1A1, LINC03040, ASS1, TRAF7, ACSL5, SOX13, ANXA11, TRIM16, TINAGL1, TMEM92, TMEM139,
PKP3, DTX2, STYK1, CDC42EP2, EFNB1, TRAF4, C1orf116, RAB43, PCDH1, APLP2, B3GALT5, SH2D4A, GNA15, AGRN, ADGRF1, DUSP4, RAB25, TGFBR2, JUP, SHB, FRMD8, MT-CO1, HPGD, MISP, CCDC120,
EVPL, ARHGAP26, GRB7, RXRA, SLC15A1, FGFRL1, ZFP36L1, LMO4, SULF2, TCF7L2, KIF13B, ITGA3, MARK2, WIPF2, NIBAN2, LMO7, SMAD6, CDR2L, PRR12, TSPAN14, MYO1E, ARHGEF16, CARD10, CHERP, RP11-736N17.11,
SCAF1, LGALS3BP, ANXA10, ACSF2, CNOT12, NCOR2, NUMA1, FOXQ1, PRAG1, MIDN, NHS, TMEM184B, ST14, SLC35C1, PLCB3, HSPG2, ST6GALNAC1, ACSS2, TGFA, FBP1, RNPEPL1, PLEC, NRP2, ARHGAP27, NYNRIN,
MYO18A, SPDEF, LRRC8A, SH3RF2, GPR153, MGAT4B, MMEL1, CEACAM1, CLIP2, MAL2, SLC6A14, LIPH, SLC52A3, RBMS2, MAP1S, C15orf62, INPPL1, IL15RA, EDAR, PLEKHG6, HOXA10, AP2A1, ADAM15, MOCOS, C6orf141,
SLC45A3, ELFN2, RAI1, MED25, EPHA2, SBF1, PLA2R1, TTC7A, PRSS8, ITPRID2, ITGA6, SCNN1A, CXCL16, ADAM8, CLSTN1, GPT2, ZNF219, RP11-49I11.3, IRS1, PRMT2IP, COASY, SLC16A4, SDR16C5, SHANK2, ARHGAP23,
WNT7B, MOV10, ZNF341, RETSAT, SNTB1, PAK1, FBXL19, SH3BP1, EPS8, LTBP3, PTPN23, HTR1D, SFXN3, AHR, RHOF, MPRIP, TMC7, TMBIM1, ZNF574, FLII, GIPC1, ARAP1, TPBG, ANXA3, ARHGAP39,
ZDHHC5, PPARG, METRNL, SPINT1, FOXC1, BCL2L1, GJB3, BCAR1, STAP2, BIK, LIPM, INTS1, SAMD10, SCRIB, MALL, LIMK1, TAF4, IL1RN, TNFRSF10A, SLC29A2, SLC6A9, QSOX1, ATXN7L3, CEACAM6, GGTLC5P,
ATF6B, ALG12, MED16, STXBP2, SEPTIN9, NIPAL1, ANKS6, RPE65, BCAN, CDC42EP1, INPP4B, PARP4P1, FEZF1, ZBTB45P1, GMEB2, HLA-U, LRP10, CACNG6, PARP4, CHPF, BCR, SLC26A1, SLC22A3, AGR2, CGN,
MLLT1, LPCAT4, BTBD2, NGEF, PRSS16, PCSK9, RARG, ZBTB45P2, PTPRR, MBOAT1, LHX1, MGAT3, GALE, ATG2A, GGT1, RP11-64D22.5, BUB1B-PAK6, NELFB, RNF31, ADAP1, ARHGAP42, ANKRD22, MEAK7, HNF1B, RAMP1
